Organism: Homo sapiens
Source: RegNetwork

Targets (32):
- AEBP2 (AE binding protein 2)
- BRCA1 (BRCA1 DNA repair associated)
- BRMS1 (BRMS1 transcriptional repressor and anoikis regulator)
- BRMS1L (BRMS1 like transcriptional repressor)
- CHAF1B (chromatin assembly factor 1 subunit B)
- CREBBP (CREB binding lysine acetyltransferase)
- CYTOR (cytoskeleton regulator RNA)
- DHX30 (DExH-box helicase 30)
- H2AC20 (H2A clustered histone 20)
- H3C14 (H3 clustered histone 14)
- H4C14 (H4 clustered histone 14)
- HDAC1 (histone deacetylase 1)
- HDAC2 (histone deacetylase 2)
- HDAC3 (histone deacetylase 3)
- HDAC4 (histone deacetylase 4)
- ING1 (inhibitor of growth family member 1)
- MBD2 (methyl-CpG binding domain protein 2)
- MBD3 (methyl-CpG binding domain protein 3)
- MTA1 (metastasis associated 1)
- MTA2 (metastasis associated 1 family member 2)
- NR2E3 (nuclear receptor subfamily 2 group E member 3)
- RB1 (RB transcriptional corepressor 1)
- RBBP7 (RB binding protein 7, chromatin remodeling factor)
- RBP1 (retinol binding protein 1)
- RPN1 (ribophorin I)
- SAP30 (Sin3A associated protein 30)
- SIN3A (SIN3 transcription regulator family member A)
- SP1 (Sp1 transcription factor)
- SP3 (Sp3 transcription factor)
- SPEN (spen family transcriptional repressor)
- SUV39H1 (SUV39H1 histone lysine methyltransferase)
- XRCC6 (X-ray repair cross complementing 6)

Regulator: RBBP4 (RB binding protein 4, chromatin remodeling factor)
